CD25+LAG3+ T cell, Peripheral blood
Homo sapiens, CellMarker 2.0

Papers: CD4 + CD25 + LAG3 + T Cells With a Feature of Th17 Cells Associated With Systemic Lupus Erythematosus Disease Activity. Frontiers in immunology 2019 (PMID 31354747)
Tissue: Peripheral blood
Condition: normal

Marker genes (3):
- LAG3 (lymphocyte activating 3): experiment (PMID 31354747)
- IL2RA (interleukin 2 receptor subunit alpha): reported as CD25; experiment (PMID 31354747)
- CD4 (CD4 molecule): experiment (PMID 31354747)
